Organism: Homo sapiens
Source: miEAA, NPInter mature

microRNAs (1):
- hsa-miR-6835-3p

microRNA set: CTC-537E7.3
